# Primary pigmented nodular adrenocortical disease ORPHA:189439

Organism: Homo sapiens
Source: Enrichr library Orphanet Augmented 2021
Set type: genes associated with a disease
Resource: http://www.orphadata.org/

Genes (104):
CAMK2B ZHX3 GOLM2 SPHKAP PRKACA CTIF FGF14 TEX2 LIMCH1 KIAA0232 SYNM SOBP KCND3 CLCN4 DLG2 RANBP3L PRKAR1A HMGCLL1 CPEB3 MRTFB DIXDC1 BACE1 TTBK2 SPIRE1 NF1
IGIP RUFY3 PPP1R12B MAPK10 PDE1A AKAP6 SORT1 CLSTN2 ZNF25 FBXL17 HHATL ABCA8 CPEB4 KLHDC10 ROCK2 SIK2 MEF2A TAOK1 CLCN3 MTURN GUCY1A2 BCL2L2 AKAP11 PRKAA2 DMD
KIF1B MAGI2 ZYG11B MAOB TTC3 RABGAP1 PREPL ATP9A HIPK2 DOCK4 ZFYVE16 LRP1B ERBB4 PLCXD3 MAP6 GRIA2 DNAAF9 PDK4 MAPT PPARGC1A NBEA KALRN AQP4 FAM13C PPP3CB
PJA2 DST SLC6A1 SLC25A27 RNF150 ANK2 ARHGEF12 WDFY3 KIDINS220 TTLL7 SMAD9 BMPR2 GARNL3 SORBS1 DCLK2 SCRN3 LONRF2 SECISBP2L PDE11A UBR3 ARHGAP21 ITSN1 PDE8B REEP1 APC
STXBP1 DENND5B CMYA5 RAPGEF4
